Organism: Homo sapiens
Source: Enrichr library DisGeNET
Set type: genes associated with a disease
Resource: https://www.disgenet.org

Genes (16):
- ACSL4 (acyl-CoA synthetase long chain family member 4)
- ADD2 (adducin 2)
- AMMECR1 (AMMECR nuclear protein 1)
- CAT (catalase)
- EPB41 (erythrocyte membrane protein band 4.1)
- GATA1 (GATA binding protein 1)
- GYPC (glycophorin C (Gerbich blood group))
- IH (Hemihypertrophy)
- KCNE5 (potassium voltage-gated channel subfamily E regulatory subunit 5)
- PLA1A (phospholipase A1 member A)
- SLC4A1 (solute carrier family 4 member 1 (Diego blood group))
- SPTA1 (spectrin alpha, erythrocytic 1)
- SPTB (spectrin beta, erythrocytic)
- TRNT1 (tRNA nucleotidyl transferase 1)
- UGT8 (UDP glycosyltransferase 8)
- USP14 (ubiquitin specific peptidase 14)

Gene list: Elliptocytosis, Hereditary
